Organism: Drosophila melanogaster
Source: Alliance of Genome Resources disease annotations
Evidence codes: IEA electronic annotation

Associated genes (1):
- PNPase (Polynucleotide phosphorylase): implicated via orthology, IEA based on PNPT1 (Hsa)

Disease: spinocerebellar ataxia 25
An autosomal dominant cerebellar ataxia that is characterized by ataxia and sensory neuropathy, has material basis in repeat CAG expansion on chromosome 2p15-p21.
Identifier: DOID:0050974
Synonyms: SCA25; spinocerebellar ataxia type 25
Parent terms: is a autosomal dominant cerebellar ataxia
